StemCell_Roth05_15genes
Homo sapiens, GeneSigDB

Table 1. Genes significantly up-regulated in cells that overexpress hTERT * Call: absent.

Tissue: Stem Cell
Study organism: Human
Platform: affy_HuGeneFL
Source paper: PMID 15741219, Table11

Genes (14):
GPR35, HEG1, HERC5, HERC6, IFI44, IFI44L, IFIT1, IFIT3, MX1, NRIP1, OASL, PLA2G4A, RSAD2, SLC12A8
